regulation of fat cell differentiation
Homo sapiens, miEAA, miRPathDB GO Biological process mature

microRNAs (25):
hsa-miR-128-3p hsa-miR-133b hsa-miR-138-5p hsa-miR-143-3p hsa-miR-144-3p hsa-miR-181a-5p hsa-miR-181b-5p hsa-miR-181c-5p hsa-miR-184 hsa-miR-18a-5p hsa-miR-199a-5p hsa-miR-200a-3p hsa-miR-200c-3p hsa-miR-203a-3p hsa-miR-21-5p hsa-miR-22-3p hsa-miR-223-3p hsa-miR-27a-3p hsa-miR-27b-3p hsa-miR-29a-3p hsa-miR-29b-3p hsa-miR-451a hsa-miR-548at-5p hsa-miR-9-5p hsa-miR-96-5p
